guanyl ribonucleotide binding
Pseudomonas aeruginosa PAO1, Gene Ontology annotations

Binding to a guanyl ribonucleotide, any compound consisting of guanosine esterified with (ortho)phosphate or an oligophosphate at any hydroxyl group on the ribose moiety.

Identifier: GO:0032561
Parent terms: is a guanyl nucleotide binding; is a purine ribonucleotide binding
Child terms with annotated genes: GTP binding (28); GDP binding (1); cyclic-di-GMP binding (11); guanosine tetraphosphate binding (6)
Aspect: molecular function
Evidence codes: IEA electronic annotation

Genes annotated directly (1):
- PA0168 (hypothetical protein): enables, IEA

Further genes annotated to more specific terms (39):
typA PA4324 fusA1 PA5567 pilZ pelD ftsZ moaA2 fusA2 obg PA4379 ffh tufA PA4943 cysN selB ftsY mobA PA2799 alg44 prfC PA4952 PA4358 PA0344 fleQ
PA3353 PA4608 PA4465 PA4673 purA PA3799 flhF moaA1 PA2989 infB era PA5492 PA0012 lepA
